Organism: Homo sapiens
Source: DSigDB
Evidence: text mining of abstracts

Genes named with it (6):
- ATP8A2 (ATPase phospholipid transporting 8A2): PMID 21035278, 23475850, 21515777, 23660018, 20460097, 20085767
- CLEC4D (C-type lectin domain family 4 member D): PMID 21904061, 20109171, 21477125, 20693323, 21207115
- MMUT (methylmalonyl-CoA mutase): PMID 22661206, 24193576, 22752162, 24131771, 21337322, 22422209
- NDUFA5 (NADH:ubiquinone oxidoreductase subunit A5): PMID 20937819, 22198343, 24021835, 23928041, 22749930
- OXCT1 (3-oxoacid CoA-transferase 1): PMID 23281106, 23420214, 22301269, 20460097, 20529848, 20652411
- SUCLA2 (succinate-CoA ligase ADP-forming subunit beta): PMID 21295139, 24271779, 21639866, 23759946, 22740690

Compound: Succinyl-coenzyme A
